# Cinalukast

Organism: Homo sapiens
Source: Harmonizome dataset HMDB Metabolites of Enzymes
Set type: metabolite
Association: protein-metabolite associations by manual literature curation
Measurement: association by literature curation

2,2-Diethylsuccinanilic acid substituted at a meta- position by an (E)-2-(4-cyclobutyl-1,3-thiazol-2-yl)ethenyl group. It selectively antagonizes leukotriene D4 at the cysteinyl leukotriene receptor, in the human airway, preventing airway edema, smooth muscle contraction, and enhanced secretion of thick, viscous mucus. It is used in the treatment of asthma. (Chemical Entities of Biological Interest Ontology, CHEBI_126598)

Genes (1):
CYSLTR1

Link: http://www.hmdb.ca/metabolites/HMDB14725
